PRSS8
Homo sapiens, miEAA, miRTarBase mature

microRNAs (38):
- hsa-miR-1203
- hsa-miR-1237-5p
- hsa-miR-1289
- hsa-miR-1910-5p
- hsa-miR-24-3p
- hsa-miR-335-5p
- hsa-miR-3616-3p
- hsa-miR-4264
- hsa-miR-4270
- hsa-miR-4283
- hsa-miR-4436b-3p
- hsa-miR-4437
- hsa-miR-4441
- hsa-miR-4447
- hsa-miR-4472
- hsa-miR-4488
- hsa-miR-455-3p
- hsa-miR-4632-5p
- hsa-miR-4664-3p
- hsa-miR-4690-3p
- hsa-miR-4697-5p
- hsa-miR-5685
- hsa-miR-576-3p
- hsa-miR-584-3p
- hsa-miR-665
- hsa-miR-6731-5p
- hsa-miR-6735-5p
- hsa-miR-6754-5p
- hsa-miR-6760-5p
- hsa-miR-6768-5p
- hsa-miR-6786-5p
- hsa-miR-6846-5p
- hsa-miR-6847-3p
- hsa-miR-6848-5p
- hsa-miR-6879-5p
- hsa-miR-7843-5p
- hsa-miR-8085
- hsa-miR-92a-2-5p
